Set: MP:0008088 abnormal T-helper 1 cell differentiation
Species: Mus musculus
Database: Enrichr library MGI Mammalian Phenotype 2017
Set type: genes associated with a phenotype

Genes (17):
Cd247, Cd274, Gadd45b, Gadd45g, Ifngr2, Il2, Il4, Irf4, Map4k3, Mapk8, Mapk9, Pcsk1, Prkcq, Ptger1, Rel, Sema4a, Stat6
